core TFIIH complex portion of holo TFIIH complex
Gallus gallus, Gene Ontology annotations

The core TFIIH complex when it is part of the general transcription factor TFIIH.

Identifier: GO:0000438
Synonyms: SSL2-core TFIIH complex portion of holo TFIIH complex
Parent terms: is a transcription factor TFIIH core complex; part of transcription factor TFIIH holo complex
Aspect: cellular component
Evidence codes: IBA biological aspect of ancestor; IEA electronic annotation

Genes annotated directly (2):
- GTF2H2 (general transcription factor IIH subunit 2): part of, IBA
- GTF2H3 (general transcription factor IIH subunit 3): part of, IEA
